Gene set: Thyrotoxic periodic paralysis
Species: Homo sapiens
Database: Enrichr library DisGeNET
Set type: genes associated with a disease
Resource: https://www.disgenet.org

Genes (11):
- HLA-A (major histocompatibility complex, class I, A)
- GABRA3 (gamma-aminobutyric acid type A receptor subunit alpha3)
- KCNJ18 (potassium inwardly rectifying channel subfamily J member 18)
- TNS3 (tensin 3)
- ATP1B4 (ATPase Na+/K+ transporting family member beta 4)
- CACNA1S (calcium voltage-gated channel subunit alpha1 S)
- ADRB2 (adrenoceptor beta 2)
- KCNE3 (potassium voltage-gated channel subfamily E regulatory subunit 3)
- KCNJ2 (potassium inwardly rectifying channel subfamily J member 2)
- HLA-DRB1 (major histocompatibility complex, class II, DR beta 1)
- ABCC8 (ATP binding cassette subfamily C member 8)
